up LS 30min LPS vs ctrl RAW264.7 macrophage (Mouse) [20222745]
Mus musculus, Enrichr library SILAC Phosphoproteomics

Study: PMID:20222745
Set type: proteins whose phosphorylation changes after a perturbation
Resource: http://amp.pharm.mssm.edu/lib/keacommandline.jsp

Genes (122):
- Aagab (alpha- and gamma-adaptin binding protein)
- Abcf1 (ATP-binding cassette, sub-family F member 1)
- Afdn (afadin, adherens junction formation factor)
- Agps (alkylglycerone phosphate synthase)
- Ap3d1 (adaptor-related protein complex 3, delta 1 subunit)
- Arhgap30 (Rho GTPase activating protein 30)
- Arhgef6 (Rac/Cdc42 guanine nucleotide exchange factor 6)
- Arid1a (AT-rich interaction domain 1A)
- Azi2 (5-azacytidine induced gene 2)
- Bclaf1 (BCL2-associated transcription factor 1)
- Birc6 (baculoviral IAP repeat-containing 6)
- Brd2 (bromodomain containing 2)
- Ccnk (cyclin K)
- Cdk12 (cyclin dependent kinase 12)
- Chd1 (chromodomain helicase DNA binding protein 1)
- Chka (choline kinase alpha)
- Clns1a (chloride channel, nucleotide-sensitive, 1A)
- Ctr9 (CTR9 homolog, Paf1/RNA polymerase II complex component)
- Cttnbp2nl (CTTNBP2 N-terminal like)
- Cul3 (cullin 3)
- Ddx55 (DEAD box helicase 55)
- Dkc1 (dyskeratosis congenita 1, dyskerin)
- Dnajc2 (DnaJ heat shock protein family (Hsp40) member C2)
- Dnajc5 (DnaJ heat shock protein family (Hsp40) member C5)
- Dync1li1 (dynein cytoplasmic 1 light intermediate chain 1)
- Eef1d (eukaryotic translation elongation factor 1 delta)
- Eif3b (eukaryotic translation initiation factor 3, subunit B)
- Eif3j1 (eukaryotic translation initiation factor 3, subunit J1)
- Eif4b (eukaryotic translation initiation factor 4B)
- Eif4g1 (eukaryotic translation initiation factor 4, gamma 1)
- Ercc6l (excision repair cross-complementing rodent repair deficiency complementation group 6 like)
- Fam76b (family with sequence similarity 76, member B)
- Fkbp15 (FK506 binding protein 15)
- Fth1 (ferritin heavy polypeptide 1)
- Gpatch2 (G patch domain containing 2)
- Gtpbp1 (GTP binding protein 1)
- H1f3 (H1.3 linker histone, cluster member)
- H1f4 (H1.4 linker histone, cluster member)
- H1f5 (H1.5 linker histone, cluster member)
- Hnrnpa1 (heterogeneous nuclear ribonucleoprotein A1)
- Hnrnpc (heterogeneous nuclear ribonucleoprotein C)
- Hnrnpu (heterogeneous nuclear ribonucleoprotein U)
- Htatsf1 (HIV TAT specific factor 1)
- KIAA1522
- Kpna3 (karyopherin subunit alpha 3)
- Larp1 (La ribonucleoprotein 1, translational regulator)
- Lig1 (ligase I, DNA, ATP-dependent)
- Lig3 (ligase III, DNA, ATP-dependent)
- Lmna (lamin A)
- Lrrfip1 (leucine rich repeat (in FLII) interacting protein 1)
- Map3k20 (mitogen-activated protein kinase kinase kinase 20)
- Map4 (microtubule-associated protein 4)
- Marcksl1 (MARCKS-like 1)
- Mcm2 (minichromosome maintenance complex component 2)
- Mta3 (metastasis associated 3)
- Mtbp (MDM2 binding protein)
- Mtdh (metadherin)
- Myh9 (myosin, heavy polypeptide 9, non-muscle)
- Ndrg2 (N-myc downstream regulated gene 2)
- Nipbl (NIPBL cohesin loading factor)
- Nol7 (nucleolar protein 7)
- Nop56 (NOP56 ribonucleoprotein)
- Npm1 (nucleophosmin 1)
- Nrbf2 (nuclear receptor binding factor 2)
- Nucks1 (nuclear casein kinase and cyclin-dependent kinase substrate 1)
- Nucleolin (nucleolin multifunctional protein)
- Lnpk (lunapark, ER junction formation factor)
- Nvl (nuclear VCP-like)
- Pa2g4 (proliferation-associated 2G4)
- Pag1 (phosphoprotein associated with glycosphingolipid microdomains 1)
- Pdcd4 (programmed cell death 4)
- Pdpk1 (3-phosphoinositide dependent protein kinase 1)
- Pgk1 (phosphoglycerate kinase 1)
- Pi4ka (phosphatidylinositol 4-kinase alpha)
- Plekho2 (pleckstrin homology domain containing O2)
- Ppp4r2 (protein phosphatase 4, regulatory subunit 2)
- Prkag2 (protein kinase, AMP-activated, gamma 2 non-catalytic subunit)
- Prrc2a (proline-rich coiled-coil 2A)
- Prrc2c (proline-rich coiled-coil 2C)
- Psma3 (proteasome subunit alpha 3)
- Ptma (prothymosin alpha)
- Ptpn18 (protein tyrosine phosphatase, non-receptor type 18)
- Ralbp1 (ralA binding protein 1)
- Rbm19 (RNA binding motif protein 19)
- Reps1 (RalBP1 associated Eps domain containing protein)
- Ripk2 (receptor (TNFRSF)-interacting serine-threonine kinase 2)
- Rnf20 (ring finger protein 20)
- RP23-198E14.7
- Rpl12 (ribosomal protein L12)
- Rpl30 (ribosomal protein L30)
- Rplp2 (ribosomal protein lateral stalk subunit P2)
- Rps6 (ribosomal protein S6)
- Rrp1 (ribosomal RNA processing 1)
- Rtn4 (reticulon 4)
- Set (SET nuclear proto-oncogene)
- Sgpp1 (sphingosine-1-phosphate phosphatase 1)
- Slx9 (SLX9 ribosome biogenesis factor)
- Srrm1 (serine/arginine repetitive matrix 1)
- Srrm2 (serine/arginine repetitive matrix 2)
- Srsf11 (serine and arginine-rich splicing factor 11)
- Srsf2 (serine and arginine-rich splicing factor 2)
- Ssrp1 (structure specific recognition protein 1)
- Stk3 (serine/threonine kinase 3)
- Stmn1 (stathmin 1)
- Strn3 (striatin, calmodulin binding protein 3)
- Tcof1 (treacle ribosome biogenesis factor 1)
- Tex264 (testis expressed gene 264 ER-phagy receptor)
- Tfdp1 (transcription factor Dp 1)
- Tfg (Trk-fused gene)
- Thrap3 (thyroid hormone receptor associated protein 3)
- Tmem87b (transmembrane protein 87B)
- Tmx1 (thioredoxin-related transmembrane protein 1)
- Lcp1 (lymphocyte cytosolic protein 1)
- Tpr (translocated promoter region, nuclear basket protein)
- Trim28 (tripartite motif-containing 28)
- U2af2 (U2 small nuclear ribonucleoprotein auxiliary factor (U2AF) 2)
- Washc2 (WASH complex subunit 2)
- Wdr26 (WD repeat domain 26)
- Ybx1 (Y box protein 1)
- Ybx3 (Y box protein 3)
- Zfc3h1 (zinc finger, C3H1-type containing)
- Zw10 (zw10 kinetochore protein)
